# molecular_function (part 2 of 3)

Organism: Mus musculus
Source: Gene Ontology annotations
Aspect: molecular function
Further genes annotated only to more specific terms: 17685
Evidence codes: IEA electronic annotation; ND no data

A molecular process that can be carried out by the action of a single macromolecular machine, usually via direct physical interactions with other molecular entities. Function in this sense denotes an action, or activity, that a gene product (or a complex) performs.

Genes annotated directly: enables, ND, continued:
Pramel3d, Gm3279, Gm15929, Krtap9-3, Gm14257, Adck5, Krtap5-21, Eml5, Mir147, Gm15945, Sft2d2, 4930404I20Rik, Gm13209, Ypel3, Gm6567, Snupn, Tmem125, Ube2uos, Wdr64, Hsbp1l1, 9930111H07Rik, Snapc2, Fam180a, Gm11684, Cfap53,
Cdhr4, n-TStga1, Cldn34c2, Frg2f1, Ocel1, C78859, Gm6602, Tmem268, Slc66a2, Gm7358, Mphosph6, Stum, C630028M04Rik, Gm12999, Txnl4b, Gm3164, Gm15792, Ccdc112, 4930403P22Rik, Gm15996, Tm4sf19, Gm12498, Pou2af2, Ints10, 1700049E17Rik1,
Dleu7, Gm13976, Defb20, A730090N16Rik, Gm16277, Grcc10, Bcas1os1, Tmem200a, Rmrp, Gm15092, Apobec4, Tlcd3a, Dzank1, Ormdl2, Fam181b, 4933406D12Rik, Eeig2, Gm13561, Ginm1, Cox16, Fam131c, Hepacam2, Gm14210, Lce1k, Cops7a,
Krtap10-31, Tmem9, Lmf2, Ccdc202, Mtcl2, Skida1, Gm12493, 1700025N21Rik, Rhox2b, Gm13417, Gm15228, Cldn34b3, AI504432, Gm15559, 4930551I15Rik, Gm14236, Cmbl, 1700041M05Rik, Vmo1, Wdr37, 4930555B12Rik, 2610035F20Rik, 4933407L21Rik, Gm16124, Gm16135,
4921529L05Rik, Gm1070, Gm11795, Fam186b, Gm11339, C78197, Pcare, Isoc2a, Gm11655, E130120K24Rik, Gm7056, Gm14135, Vmn1r169, BC051077, Scgb1b20, A030005K14Rik, Slamf9, Krtap9-1, Snord33, Krtap4-23, Rprml, Smim1, Zfta, Ankrd7, Slc36a3os,
4930527E20Rik, Slain1os, A930029G22Rik, Gm15701, Plekhd1, Gm9991, Ints7, Mageb16, Snora31, Rassf7, Inava, 1700016J18Rik, Zswim1, 9530014B07Rik, Gm14011, B230322F03Rik, Cacfd1, Jakmip3, D630003M21Rik, Cox7b2, 1700095A13Rik, Gmppa, Gm13793, Tcp11l1, Lce1j,
Adam29, 4930599N23Rik, Tas2r126, Igip, Gm7467, Abhd18, Muc15, Pcdhga8, Tmem39a, Cep70, B230217C12Rik, Jmjd8, Map3k7cl, Smu1, Opcml, Gm14224, 4930429F11Rik, Dbndd1, Chchd2l2, 1700003I16Rik, Tmem132e, Fam240b, Gm12212, Slc35g2, 4930520P13Rik,
H2-T22, Gm3676, Ramacl, Fam114a2, Cd300e, Rsph14, Copz2, Ccdc166, Defb42, Tmem123, Scgb2b18, Magec2, Gm15325, Bbln, Tex16, Commd10, 6820408C15Rik, Tmem62, Phtf1, Efcab8, Gm12199, Gm16578, Gm12916, Cldn24, 4933405L10Rik,
Cebpzos, Defb43, A330074K22Rik, Smco3, Wdr49, Gm14379, Nicn1, 4930535L15Rik, Snx21, Cfap95, Gm13856, Lrit1, Gm15932, Ifi27l2a, Gm15985, Gm7538, Pitpnm2os1, Vmn1r115, Gm11716, Dnajc13, 2900092D14Rik, Gm16096, Suco, AI467606, Btbd35f13,
Rmp64, Cep170b, Gm13185, Gm2093, Slc66a3, Gm15457, Gm12660, 4931440J10Rik, Gm10701, Gm12694, Selenon, Tmem150b, Ccdc15, Wscd2, Pcp4l1, 1700101O22Rik, Lrch3, 1700003F12Rik, 1700042O10Rik, Ccer1, Ckap4, Cdr2l, Krtap4-24, Erich2, Gm4279,
Gm11823, Pmepa1os, Gm11690, Gm10825, Gm14145, Ms4a12, Gm12907, Gm1653, 4922502N22Rik, Ubxn4, 1700113B09Rik, D4Ertd617e, 4930542D17Rik, Clmp, Tmem132d, 4930558K02Rik, Cldn34b1, 4930477E14Rik, Stac2, Cystm1, Snord42b, Krtap21-1, Acte1, Gm11802, Niban1,
Tmem239, Gm14218, Hus1b, Phtf2, Susd5, 1700008C04Rik, AW554918, Vmn1r180, 1700066M21Rik, Armc6, Gm15521, Rbbp9, Rtl3, Ift43, Gm15239, Gm12472, 4930405A10Rik, Rttn, Tcstv3, Cfap90, Ankub1, Nol4, Crocc2, Proser1, Gm10220,
Fam90a1a, 4930515G01Rik, 1700040L08Rik, Ankrd29, A730098A19Rik, Plekhg4, Ino80c, 9230116L04Rik, Yju2b, Ppp2r2cos, Fndc9, Get1, Fhad1os1, 2900045O20Rik, Gm16035, Coxfa4l2, 1110036E04Rik, 4933427J07Rik, Snora62, 9530002B09Rik, Tmem185b, Klrb1a, Gm15540, Fbxw20, Ccdc83,
Galnt6os, Spmip4, AU015336, 4930570N18Rik, C130060C02Rik, Ccdc92b, Bend4, Rab11fip4os1, 4930465K10Rik, Rogdi, Gm16151, Gm11527, Hoxaas2, Lce1c, Gm12532, Sox19, Dcaf8l, Dmxl1, N4bp2l1, Mup18, Phykpl, Wdr25, 4930429B21Rik, 4930580E04Rik, Lrrc75b,
4930598A11Rik, Gm15679, Kirrel3os, Gm13199, 5730420D15Rik, Sprr5, Erich4, Bri3bp, C2cd4d, Ccdc43, Gm9926, Dnajc28, Czib, Nxpe4, Lcn12, Spmip9, Vmn1r172, Gm13839, A630066F11Rik, Fam151a, 4930512M02Rik, Gm10501, Miip, Anapc16, Gm11672,
2700012I20Rik, Gm14637, 4930474H20Rik, Kprp, Heatr6, Gvin1, Mup11, Entrep2, Gm15343, Catsperg1, Sowahd, A430005L14Rik, 4933421O10Rik, Hnf1aos2, Cimip2b, Tram1, Nlrp14, Tmbim4, Gm14225, Gm16024, Sprr2a3, Gm11536, Klhl28, Gm16248, D030024E09Rik,
Vmac, 1700018P08Rik, B430319H21Rik, 4930540M05Rik, D830024N08Rik, Dbx2, Cfap107, Gm11466, Gm11846, Phf11d, Gm12339, Vps13a, Yju2, 4930405A21Rik, Kctd19, Gm13324, Gm8122, Sdad1, Krtap5-4, Gm11998, Fam171a2, Rhox2f, Cenpp, 5430427N15Rik, Ccdc188,
9930004E17Rik, Gm3512, Gm12737, Odad2, Magea8, Gcc1, Gm13062, Txndc15, Gm15731, C430039J16Rik, Gm13962, Gm14936, Tmem60, D430019H16Rik, Pnma3, Lrrc3b, Tmem160, Dlx4os, Cimip2c, 4921507G05Rik, Gm15655, Nicol1, Gm12729, Gm12746, Saxo4,
2300009A05Rik, Depp1, 1700122H20Rik, 4933416E03Rik, Gm15677, Gm14002, Gm12127, 4930471C04Rik, C330002G04Rik, 4933436E23Rik, Wdr7, Ergic2, Ubtd2, AU022252, Cfap54, Snord7, Plrg1, Gprin2, Lrrd1, Pramel18, Gm15083, Gm12888, Gm807, E130215H24Rik, Creg2,
Gm15825, Gm13003, Tasl2, 8430436N08Rik, Steep1, Speer1e, Fmr1nb, Ifi44, Fam163a, Gm12478, Gm3235, 4930565D16Rik, 9330133O14Rik, Gm15345, 1700109H08Rik, Gm10425, Defb28, Lgalsl2, Smim20, Tmed6, 4930554G24Rik, Krtap20-1, Gm5934, Srek1ip1, Gm14697,
9330182O14Rik, 1700037C18Rik, Sdk1, Recql5os1, 4930528H21Rik, Cdrt4os2, Gm4166, Gm11454, Trav14d-3-dv8, Mex3a, Fam25a, Gm15243, Pramel31, Slx9, Gm15397, Cimip3, Ccdc154, Vcf1, 7530416G11Rik, Pcdhga2, Gm16576, 1700092C02Rik, 8430437L04Rik, Gm16206, B230354K17Rik,
Tmem41a, Limd2, 4921515E04Rik, Spp2, Vmn1r39, Vmn1r94, 1110065P20Rik, Gm13479, 4933425B07Rik, A330041J22Rik, Gm15226, Gm4793, Gm13601, Nudt22, Vmn1r124, Aar2, Gm10494, 4933404G15Rik, Slc9d1, Gm13850, 4930590J08Rik, Tmem40, 9430083A17Rik, Rpap3, 1700031L13Rik,
Gm550, 4930555G21Rik, Slc35f6, Mucl2, Vmn1r114, Tm2d2, Gm5091, Pramel32, Clhc1, Wdr88, 2900041M22Rik, 1700013G24Rik, Zfp696, Prorsd1, Pebp4, Ankrd45, Gm13203, Gm15611, 3100003L05Rik, Gm11496, Gm16213, 6030442E23Rik, Gm8369, Glipr1l1, 5430402E10Rik,
D16Ertd519e, Gm15218, Minar1, Gm13613, Iws1, Snord45c, B230219D22Rik, Gm16339, Gm11379, Gipc2, Cep97, Zfp804b, Gm15261, Tekt5, Gm15680, Ogfod2, Cep41, Gm12253, Gm16251, n-TSaga9, Gm4297, Gm15479, Siral2, Gm15961, Krtap13-1,
4930437M23Rik, Cyyr1, Mplkip, Wdr95, Gm11940, Gm10440, 4921523L03Rik, Iqcm, Ripor3, Gm5622, Wdr55, 4930542C21Rik, Gm15581, 4930583K01Rik, Garin5b, Gm13781, Gm3331, 1700003E16Rik, Gm14508, Armc2, Magee2, Snord73b, I830077J02Rik, Sez6, Ccdc78,
Gm2044, 4930526F13Rik, Fam47c, Pdcd2l, 5730405O15Rik, Aagab, Rprl2, Tigd5, Tmed7, Gm14246, Ttc24, Ssu2, Gm13938, Hyal6, Sdhaf2, Ccdc93, Speer4e1, Anapc13, Dmkn, Rd3l, Rai2, 1700009C05Rik, Ttc39a, Vmn1r224, Umad1,
Rhox2c, Gm12887, Nup43, 9330198N18Rik, Tmem238, Ccdc110, Ints13, Ankrd60, 4930563E22Rik, Hycc2, Klhl34, Gm13490, Psme3ip1, Gm15543, Brinp1, Fbxw28, 9430060I03Rik, Gm11739, Nol4l, D630041G03Rik, Hspa12a, Gm12631, Rsf1os1, Snora24, Tmem150a,
Ccdc159, Gm12108, Gm3486, Gm12349, 5830468F06Rik, Gm2885, Tmem154, 4930578M01Rik, BC023719, Lrrn4, Tmem230, Ermardl2, Cypt1, Dcaf11, Tstd2, Wdr18, Gm16076, Gm12223, Krtap29-1, BB014433, Btbd17, Asb13, Begain, Gm15287, Vmn1r176,
Gm1720, Gm10283, Gm10545, Tagln3, Gm12525, Tmem74bos, Gm7995, Tmed11, Gm11747, Gm12051, Gm816, Traj52, Gm16343, Tmem61, Gm10457, Myadml2, 1700121C08Rik, Vps37a, Gm16567, Gm3230, Gm3127, Btbd7, Ccdc107, Krtap22-2, Vmn1r119,
1810044D09Rik, Spmip7, Gm12289, Cenpm, Ncapg, Gm15202, 4930473A02Rik, 1700084M14Rik, B130046B21Rik, Spag6, Gm14707, Gm11665, 9230117E06Rik, 4921525O09Rik, Gm13985, Ms4a5, Krtap26-1, 1810018F18Rik, Gm13032, 1700001F09Rik, Gm13293, Gm14164, Gm11314, A830009L08Rik, Cenatac,
1600014C10Rik, Zcwpw2, Tmem11, Saysd1, Gm12256, Jpt1, Gm4319, Krtap20-22, Gm15523, BC048671, 4930511E03Rik, Lyrm9, Snord107, Glipr1l3, Scoc, Gm11695, 1700018B24Rik, Pced1b, Cep128, Zmiz1os1, 1810013A23Rik, Bpifb6, C330024C12Rik, 9330121J05Rik, Ccdc71l,
Spata31f1b, Zfp781a, 4930473D10Rik, 5730419F03Rik, Krtap19-1, B230119M05Rik, Gm8267, 1700021F02Rik, Gm10848, Tmem135, Krtap28-10, Bend5, 1700052K11Rik, Gm16316, C330022C24Rik, Bola3, Gm14146, Lrrc31, 4921531P14Rik, Vps35l, Dipk1c, Saxo1os, Gm11588, Gm15563, Gm7247,
4930444P10Rik, Fam168a, A930007A09Rik, Arl14ep, Gm12496, Gm13580, Gm13999, Dcdc2a, Gm15868, Gm14547, Mphosph9, Hycc1, AW822252, Gm12511, Speer4d, Smim15, Fbxo16, Gm15396, 4933421I07Rik, Pcdha3, Prmt2ip, Gm15522, D430020J02Rik, Slc35f1, Gm13025,
Tmem232, Gm11437, Zfc3h1, Gm13963, Dbhos, Gm16555, Gm5113, Tmed3, Efcab5, 4930412C18Rik, Cldnd2, Otogl, 2210011K15Rik, 1700020L24Rik, 4930453O03Rik, Snora35, Klhl23, 5330439M10Rik, Gm15555, Stpg2, 4933407G14Rik, Gm15911, Trav14n-3, Gm12348, 1700064M15Rik,
Mup10, 1700123O21Rik, Gpr108, Ccdc148, 1700037F03Rik, Fndc4, Gm3453, Gm12128, 9330162B11Rik, 1700015C17Rik, Syde2, Lgalsl, Gm4532, Gm7347, Spem2, BC049739, Zc2hc1b, Gm13191, Gm14773, Gm13609, Spmip1, Gulp1, 1700060J05Rik, Zswim6, Actl10,
Kplce, Nlrp9c, Gm4610, Sox5os2, Gm11131, A630091E08Rik, Pramel43, Gm16536, Gm12132, Vmn1r122, Zswim5, 4930509H03Rik, Snord69, Naa38, Wdr38, Neudnr, Gm11209, Cimip4, Rsrp1, Dgcr6, Krtap5-20, Ccdc196, Gm15938, 5033426E14Rik, 1700019G24Rik,
Gm12272, 1700095A21Rik, Lekr1, Ppdpf, Gm11680, Ptrhd1, Gm16000, Harbi1, 2610507I01Rik, 2810414N06Rik, 1700120C18Rik, 4930522O17Rik, Myadml2os, Vmn1r238, Tmem182, Snora21, Blcap, 4831407H17Rik, Cep85, Hspa12b, Fam167b, Gm14376, Gm2670, AW209491, Fsbp,
Gm1330, Adam26b, 4930448I06Rik, Lrrc23, 2410012E07Rik, Coa5, Gm15517, Igdcc3, Gm16306, Spidr, Gm16312, Gm12227, 4931403M11Rik, Lsmem2, 2700068H02Rik, Ift88os, Abracl, 4930505O20Rik, Lysmd2, Rhox1, Ermp1, Zfhx2os, Zfp800, Igsf3, 4930527G23Rik,
Gm16104, Tmem219, Gm136, Tmem216, Gm15524, Tmem253, 4930594M17Rik, Gm15475, 1700010K23Rik, Pwwp4d, Ttc32, Asb14, Spata31e3, Gm2396, Cib4, Strc, 2200002D01Rik, B230307C23Rik, Gm12695, Qrich2, Pasd1, 4833419F23Rik, Rtn2, Gm4577, Ccdc42os,
Tmem170, Tmem274, Smim14, Gm13943, Gm15997, Gm15895, Smim18, Prr23a2, 1700113H08Rik, Gm3159, Slc25a53, Dennd11, 4932414N04Rik, Gm11267, C030017D09Rik, Nipsnap2, 4930455H04Rik, C530050E15Rik, Yae1d1, 1700025F24Rik, Pramel15, 4930466I24Rik, 9230105E05Rik, Myo18b, Krtap31-1,
Drc12, Ostc, A530041M06Rik, 6030471H07Rik, Gm16068, Gm10267, 1700020N15Rik, Cep112os1, Snord17, Tmem121, Kctd14, Zfp993, Scgb2a2, Gm14211, 4930571O06Rik, 4930527F14Rik, Krtap1-4, Gm10030, Gm16287, Gm15882, Gm15384, Trav6d-4, Gm16141, Fam110d, E430016F16Rik,
Tmem82, AV099323, Dhx58os, Hirip3, Erich1, Gm11335, Gm12958, Gm12119, Krtap28-13, Gm15642, Tex26, Gm14051, 4930545E07Rik, Gm12147, 4930556C24Rik, Chn1os1, Fnd3c2, 1700030L20Rik, Tmem107, 4921511C10Rik, 2610306M01Rik, Ypel1, A930023M06Rik, Drc2, Ints15,
Lrrc69, Gm11754, A330094K24Rik, Armc9, Ccdc6, 1700020D14Rik, Gm12594, 4930581F22Rik, Tmem213, Gm16084, Slc13a2os, Gm15777, Gm13055, Smgc, Mcrip1, Scgb2b24, 3300002I08Rik, Entr1, 4930525G20Rik, Slc35f2, Speer1m, Cnksr3, Ceacam14, Lhfpl2, Gm1553,
Arl14epl, Cep85l, Enkd1, B930059L03Rik, Gm9195, G630064G18Rik, Kir3dl2, Nrde2, Pcdha1, Gm14573, 4933439N14Rik, Gcnt7, Wdr20, Sox5os4, Gm16155, Gm11351, Tmem198b, Cimip6, 5430434I15Rik, Tektip1, Gm12107, Zfp511, Ntrn4it1, Prrg3, Mab21l3,
Hrct1, Btbd35f27, Gm16169, Nhsl3, 4930556L07Rik, Vmn1r127, Mup6, 4930471L23Rik, Gm11767, 4930431P03Rik, Atxn7l2, Snord99, Mipol1, 4930596I21Rik, Smco2, Praf2, Snord15a, Disp2, Gm14029, Msantd1, Spata2l, Gm13861, Gm6329, Gm15864, Fndc10,
Snora78, 4921504E06Rik, Higd1c, Drc11, Gm10636, Tlcd2, Tspyl3, Mamdc4, A630095N17Rik, Fhip2a, Thap12, Gm14015, Nipal4, 4930534D22Rik, C79798, Gm15632, Armc3, Ccdc175, 1700123K08Rik, Ubtfl1, Gm15658, Gm8257, Fam78a, Astx5, Snord47,
Mims1, Zdbf2, Gm10338, 4930412F09Rik, Tmem278, Pramel48, Gm15643, 4933406J10Rik, Gm13375, 4930572O13Rik, A430046D13Rik, Tsga10ip, Catspere1, Gm12205, 2010106C02Rik, Lrrc28, 9030204H09Rik, Adam6a, Gm13782, Gm10371, Pramel46, Spmip11, 1700020A23Rik, 4930432H08Rik, Pramel38,
Gm16023, Grin1os, Cdc26, Trav14-2, Gm14764, Gm14302, Tcstv7a, Rftn2, Gm11963, 4933428C19Rik, 4930414N06Rik, Gm14041, Pxmp4, 8430430B14Rik, Gm15561, Gm4814, Gm12214, Sowahc, D330023K18Rik, Gm3476, Gm11515, Tmem203, Rtl4, AU021092, Gm15472,
Ndufa11, B230398E01Rik, Pdgfrl, 4933431M02Rik, Snora33, 1700125G02Rik, Prr3, Krtap10-4, Gm6410, Micos13, Gm6556, Gm15949, Rhox2g, 1700055C04Rik, Snora81, Krtap5-3, Prdm16os, Fimp1, Ldlrad1, 4930480G23Rik, Lin52, Gm16144, 1810007C17Rik, Hhla1, Lingo3,
Rapgef3os2, Ifitm2, 4930432J09Rik, Cep170, Dreg1, Gm11415, Tmem114, Sox5it, Ccdc162, Ttc21a, 1700084E18Rik, Gm3642, Copg2os2, Mup21, 9330102E08Rik, Uqcc4, Clec2e, 2810405F15Rik, Vmn1r178, Krtap1-5, Gm16110, 1700042D02Rik, Gm15893, Scpep1os, Gm3363,
Gm15471, Gm773, Elp6, Cldn17, Nhsl2, Gm15230, AU021063, Tssc4, Krtap12-20, Arl4aos, Snora36b, Ints2, Gm14424, Tmem26, Zbtb8os, Trappc6b, Gm13833, Gm12682, Ccdc68, 4930555O08Rik, Tmem126b, 4930428G15Rik, Gm5544, Snord49b, Mageb5b,
Gm5916, Gm13528, Gm3269, Crybg1, Adam30, Gm15336, 4930517L18Rik, Gm16098, 1700102P08Rik, Ttc1, Gm15816, Spata16, Xlr5b, D330037F02Rik, Gm8797, Vmn1r177, 4930556I23Rik, Ccdc106, Tmem138, Erich6, 4930553C11Rik, Naaladl2, Gm11417, Smim10l1, Scgb2b12,
Aste1, Gm12796, 1700030J22Rik, Gm4489, S100a5, Atpaf1, Ptx4, Gtpbp8, Iqcf6, Sfta2, Gm12159, Muc5b, Gm8024, 1700025H01Rik, Gm8113, Gm14437, Gm15509, Odam, Cntrobos, Erich3, Spmap2l, Efcab12, Trav7-4, Gm9968, Lhfpl6,
Snord104, Gm16137, Ccdc121rt3, 1700105P06Rik, Gm12972, 4931440P22Rik, Drc11l, Aven, Cfap73, 9230112D13Rik, 5730435O14Rik, 4931402G19Rik, 9430098F02Rik, 4930447C04Rik, Gm12405, 4930484H19Rik, Map2k3os, 9330154K18Rik, Snhg14, BC051019, Gorasp1, Gm13802, Catspere2, Slc68a2, Gm15956,
Vmn1r149, Nlrp4e, Fam178b, A530006G24Rik, Cfap97d1, Ifitm6, Serp2, Krtap12-22, Mpdu1, Xtbd1, 4930458D05Rik, Gm10745, Fam162b, Gm11508, Pramel51, Gm16090, Gm15829, 4930455G09Rik, Urb2, 4930412E21Rik, Nutm1, Gm15875, Gm12167, 1700010B13Rik, 4921509A06Rik,
Apol10a, Pcdhb15, Gpalpp1, Ndufaf5, Ndufaf4, 9330175M20Rik, Prr23a3, Scgb1b24, Gm13749, Tmco4, 1600012H06Rik, Klhl33, Gm6217, Asb10, Gm6270, Lrrc75aos1, Iah1, Cfap161, Gm12968, Gm12510, Epcip, Gm4211, AI182371, Gm5148, Gm12951,
4933430A20Rik, Them6, Rnu11, Tsx, Gm11211, Gm2861, 1810063I02Rik, 4930503O07Rik, B830012L14Rik, Gm12116, Nme9, Odad3, 6330403N20Rik, Gm13481, 4921513I08Rik, Ccdc33, Sirpb1b, Macrod2os1, Pramel13, Frmpd3, Tmem95, Krtap5-2, Fam229b, 1700092C10Rik, Pcdhga7,
Lix1, 1700049J03Rik, 9130401M01Rik, Zfp532, Gm15867, S100a7l2, 2310003N18Rik, Dema1, Slitrk6, Ift80, Gm15998, Fam229a, Gm15688, Fbxo34, Mosmo, Adig, Gm14024, Brinp2, Fam81a, E130018N17Rik, Kif16bos, Gm15622, Proser3, Tmem97, 9530068E07Rik,
Ubald2, Gm14040, Gm14254, Cox7b, A430034D21Rik, Fam72a, Phldb3, Phf11b, Gm12973, Grip1os2, 4933407E24Rik, Pnma8b, Ccdc187, Exoc6b, Ndufb5, Esyt3, Btbd35f12, Gm12259, A730006G06Rik, 9530091C08Rik, Slain1, Gm13982, Gm14582, Lyrm7, AI115009,
Gm14330, Snord95, Gm8127, Adam34, Gm11713, Efcab6, Gm13052, Ccdc97, Snora68, Gm11426, Gm11715, Gm13189, 1700080G11Rik, Garin3, Coq4, 4930465I24Rik, Gm12371, Vmn1r125, Akap19, Platr8, BC065397, 4930596D02Rik, A130014A01Rik, Eprn, Rsbn1l,
Luzp4, Ndufb3, Gm11465, Pacrgl, Obp1b, Gm9602, 1700072G22Rik, Gm13404, Tmem52, Pcdhb12, Gm16079, Astx2, Zfp706, Gm5150, Sbspon, Gm11513, 6330420H09Rik, Mettl25b, Fam110b, Cc2d2b, Grxcr1, Smim17, Yif1a, Ifitm1, Bsdc1,
2810002D19Rik, 2200002J24Rik, Vmn1r79, Gm525, 1700128E19Rik, Sspo, Dcaf5, Obox4, Usp54, Dnaaf3, Qser1, Pramel16, Gm4827, Gm14241, Gm16559, Fam3c, Gm14377, Adam12, Tomm6, 5330429C05Rik, 2610027K06Rik, Gm12519, Gm12668, Fndc3c1, Smim7,
6030498E09Rik, Clrn3, 1600023N17Rik, Pld5, Klhl11, Timm21, Pttg1ip2, 1700093J21Rik, Lrrn4cl, Adam6b, 1700028M03Rik, Ccdc54, Mdrl, Gm3543, Gm15999, Gm5533, 4921511I17Rik, Gm11234, Trank1, Gm15845, Lamp5, Zfand4, 4930519D14Rik, Avl9, Gm15634,
Gm16311, Eola1, Gm9889, Asb7, D630023F18Rik, Snord57, Gm13610, Ermardl1, Gm2244, 1700126G02Rik, Fndc7, Anxa11os, Ppfia3, Gm7550, Rhox4g, Gm15199, Gm14154, Xlr4c, 2310005A03Rik, Mettl25, 1700064J06Rik, Katnbl1, 4930578E11Rik, Dop1b, 2510002D24Rik,
Gm16579, Defb50, Tm7sf3, 4930524O05Rik, Mroh7, 1700052I22Rik, Hhipl2, Rbakdn, AB124611, Lingo2, Lyrm4, Tmem156, 5033403F01Rik, Gm12753, Gm5602, Spats1, Mpv17l2, 1700011D18Rik, Tex44, 4930474N05Rik, Cenpi, Spaca9, 5730488B01Rik, Gm16308, Gm13523,
Pramel34, Tmem235, Ceacam18, Ceacam23, 9230114J08Rik, Tex47, Tex29, Fcgbpl1, Prr27, Cby3, Gm15700, Prrt4, 1700029E06Rik, Magea3, Vmn1r58, Defb23, Rmdn2, Gm15222, Ndufs5, D330046F09Rik, Vwa5a, Gm16333, 6030466F02Rik, 5430435K18Rik, Gm2974,
BC037704, Gm10677, 4930568A13Rik, Gm15906, Gm12055, Gm12910, 4930452N14Rik, Maneal, Adam34l, 1700084D21Rik, Ccdc121, Defb51, Gm10340, Spats2, Fam219a, 4930535O05Rik, D5Ertd605e, 4930554I06Rik, Pate6, Gm16132, Gm5095, 4930505K14Rik, Gm9916, Morc1, Magea14,
C630043F03Rik, 6030458C11Rik, 1700025G04Rik, Ptf1aos, Gm13912, Gm16224, Vmn1r174, Ccer2, Tmem158, 1700016H13Rik, Syngr4, Ferry3, Gm14339, D030044L04Rik, Odf4, Pcdhb10, Gm15963, Nipal1, Fam243, A330032B11Rik, Ttc12, Snora20, Bloodlinc, F630206G17Rik, Lrp2bp,
Ceacam9, 4922502H24Rik, Gm12981, Tmem50a, Lhfpl3, 4930562D21Rik, Gm14902, 4931431C16Rik, S100z, Cpxcr1, Spryd7, Tmem229a, 4930562F17Rik, Cldn34a, Tmem247, 4930591E09Rik, 4930549G23Rik, Rassf10, Tsga13, C2cd4c, Gkn3, Gm15942, Fam219b, C130036L24Rik, Gm12406,
Gm11479, Olfml3, Tasor2, 4930590L20Rik, Gm15469, 4930428O21Rik, A430085M09Rik, Gm11494, Gm16054, Mxra8os, Gm11958, Bpifc, Gm14634, Gm14280, Gm15323, 2310081J21Rik, Armh4, 4933414I15Rik, Gm13855, 1700001K19Rik, Gm16246, Gm15859, Lzic, Kank3, Letmd1,
Gm13703, Mtnap1, Nle1, Rbfa, Smim33, Gm10680, Gm11184, Gm10814, Nutm2, 1700109I08Rik, 4930558G05Rik, Tmem229b, Gm12473, Podxl2, Wdr72, Catip, 5430428K19Rik, Kbtbd12, Ankrd49, Gipc3, Smim35, Scarna9, Gm3513, Cox20, Igkj4,
9530034E10Rik, Gm15080, Gm15884, 4930542C12Rik, Trav7-6, 4930441H08Rik, Dnajc14, 1700034B16Rik, Btbd19, Ankrd10, Krtap15-1, Lrrc49, Pramex1, Cog8, Psg19, Gm7592, Btbd35f17, 1700027A07Rik, Gm1110, C430042M11Rik, Smco1, B630019K06Rik, Tex38, Tstd3, 1700014L14Rik,
Itprid1, Gm15138, Ssr2, Btf3l4, Fam236d, Mir181a-1hg, Gm1096, 3110004A20Rik, Fam204a, 1700095J12Rik, 2900026A02Rik, Mis12, C030013C21Rik, Cldn20, Gm12292, Myg1, Pate12, Gm15774, Plac9, Gm8066, Perm1, Zfp688, Gm14228, Gm12714, Snord73a,
Gm15619, Trpd52l3, Vmn1r104, Gm10433, 4732496C06Rik, Vma12, Samt2, Gm12111, Cmtm7, Gm15671, Prkag2os1, Mettl13, 1700023C21Rik, Thada, E130308A19Rik, Gm12790, Nap1l5, Sox5os1, Oog3, Gm3336, AI661453, Snora34, Oacyl, Zfp687, 1700037C06Rik,
4833413G10Rik, Gm12984, Gm12953, 1700017L05Rik, Ankrd33b, Gm12324, Gm15755, 1700129C05Rik, Cog6, Gm15684, Rwdd2b, Polr1c, Rmp24, Pramel28, Gm16062, Etd, Cldn34b4, Tmem205, Fam219aos, Lrmda, Gm16249, Mzt2, Gm13807, Stamos, E030037K01Rik,
Gm15412, Gm12257, Dip2c, Gm15600, Bpifb5, AA672651, D530049I02Rik, Tomm6os, Fbxw15, 4933431K23Rik, Vmn1r159, A430105J06Rik, Tmco5a, 1700121N20Rik, 1700016L04Rik, Katnip, Tmem74b, Bpifb9b, Gm12333, Speer3, Ccdc87, Krtap13-20, Gm13617, Xlr5c, Brd3os,
Ubald1, Gm15690, Tmem215, 1700123J17Rik, Kank4os, Dnajc16, Gm13849, Ankrd33, Gm10564, Vmn1r121, Sel1l3, Psg25, Gm15979, Gm16145, 4930518I17Rik, Lrtm3, Dhrs13os, 4930563H07Rik, 4930447K03Rik, Acvr2b, Trav3-1, Gm12701, Gm5458, Ndufb7, Gm13686,
Ms4a15, Frmpd1os, 4930506A18Rik, Gm14808, 2410004B18Rik, 1700034E13Rik, Creld1, Ubac1, Smco4, Gm15513, Gm13632, 9330118I20Rik, 3110009E18Rik, 4930503E14Rik, Kbtbd8os, 1700097N02Rik, Gm16081, Speer2, Vwa5b1, Snora64, Gm3424, Snora73b, Psg26, Gm5546, Vwa5b2,
Kdm6bos, Gm6225, Gm15347, 1700061J23Rik, Tpd52l2, 4930453L07Rik, Gm12027, Or2d2b, Zfp428, Pnma8a, Tmem145, Gm15462, Smim23, Gm12052, Mtfp1, Mims2, Gm14100, 9530051G07Rik, Snord55, Airim, Gm5800, Gm12798, Vsig10, Fhad1, Samd12,
A230059L01Rik, 2310005E17Rik, Snord83b, Akap17b, Gm16041, Gm12352, Serf2, Sass6, Igfn1, Gtsf1l, 9330136K24Rik, 4930535G08Rik, Ttc16, Tmem250, Gm13449, 4930515B02Rik, Gm16069, Tstd1, Pdzd8, 5730408K05Rik, Gm12081, Ndufb4, Gm10441, Trp73os, 1700017M07Rik,
Fam241a, Ankrd69, Gtpbp10, Clec2m, Rprl3, Fam169a, Brd8dc, Kctd4, Gm15722, Gm14161, 9230111E07Rik, 9330188P03Rik, Sirpb1c, 1810062G17Rik, Unkl, Gm16364, Prr15, Gm15965, Gp9, Klhl4, A330069E16Rik, Lix1l, Gm7097, Redic1, Pcdha2,
Scarna8, 1500035N22Rik, 4933432I03Rik, Vstm2b, Gm11418, Gm15295, Gpatch11, Gm14206, Ncoa4, Gm12160, Gm6309, 1700018B08Rik, Gm2174, Lrrc43, Gm15208, Gm11924, 1700121L16Rik, Fancb, Ttc38, Gm15835, 1700019P21Rik, 5430400D12Rik, Snord58b, Pdrg1, Nsmce4a,
Fam8a1, Fam13c, Gm12381, B9d1os, Sorbs2os, Gm11762, 5031415H12Rik, Dnaaf8, Snora2b, Gm16440, Prpf38b, Tmem164, Gm5118, 1700085C21Rik, Cwh43, Gm13936, Spint4, Mdga2, Vsig1, Entrep1, A230065N10Rik, Wdr19, Zfp652os, Gm12886, Ccser1,
Gm16233, Prcc, Ttc9b, 6330410L21Rik, Plekhj1, Ms4a4a, Gm15972, Defa20, 2310015A10Rik, Gm14525, Lce3c, Gm5092, Fam236f, 4731419I09Rik, Cdcp1, Mustn1, 3110040M04Rik, A430073D23Rik, Gm1979, Rrp15, Polr1has, Cfap46, Armc7, Tcstv5a, 2510017J16Rik,
Ier5l, Gm8229, Gm15751, Ttc39c, 1700067K01Rik, Prb1c, Meak7, Pcdha9, Gm10336, Gm10789, 2210039B01Rik, Gm14190, Gm14258, Gm13966, Gm15631, Ubap2l, Ceacam3, Pcdhb18, Ctxn1, 1700071G01Rik, Gm13544, Kctd8, Trat1, 5330413D20Rik, Sike1,
Lingo4, 4930587A21Rik, Ifitm7, Gm16227, Gm11300, Ankrd61, Gm15391, Mrpl53, 1600027J07Rik, Gm13175, Cage1, A830029E22Rik, Snord37, Ap5b1, Gm15407, B020031H02Rik, Tlcd4, Krtap11-1, Coa3, Gm13837, Gm16549, Gm6209, Omt2b, Grep1, Smc2os,
Gm10337, 2900072N19Rik, Gm12637, Chlsn, Sdr39u1, Cracd, Msantd5f6, 2310043M15Rik, Armcx1, Mpzl2, Gm16262, Kctd9, Gm15870, Gm12506, Slc23a3, Zbtb44, Gm6135, Mab21l4, Gcat, Gm11342, Synb, Oog2, 4930521E06Rik, Gm10860, Snord92,
Gm16263, Ptchd4, Gorasp2, Endod1, 9430038I01Rik, Spire2, Snord1b, Klhdc7b, 4833417C18Rik, Evi2b, Mblac2, Zfp286os, Mageb5, Ct45a, Gm15520, Tor4a, Tmem54, Gm6416, 1700048M11Rik, Gm14812, Klk9, Vmn1r157, Ttc7b, Tmem242, Samt1d

Identifier: GO:0003674
Synonyms: molecular function
Child terms with annotated genes: cytoskeletal motor activity (112); catalytic activity (5648); signal sequence receptor activity (18); structural molecule activity (901); transporter activity (1237); binding (14387); electron transfer activity (51); antioxidant activity (77); cargo receptor activity (84); protein folding chaperone (81); translation regulator activity (61); nutrient reservoir activity (4); molecular transducer activity (2585); molecular adaptor activity (1313); molecular function regulator activity (2524); molecular carrier activity (311); transcription regulator activity (1718); general transcription initiation factor activity (48); molecular sequestering activity (113); molecular template activity (2); fusogenic activity (43); ATP-dependent activity (600); RNA folding chaperone (7); protein-containing complex destabilizing activity (19); protein-containing complex stabilizing activity (9); pore-forming activity (41); membrane destabilizing activity (7); molecular tag activity (13); membrane bending activity (3); translation factor activity (83)
